Gene set: Hypoplastic Left Heart Syndrome
Species: Homo sapiens
Database: Enrichr library GeDiPNet 2023
Set type: genes associated with a disease
Resource: http://gedipnet.bicnirrh.res.in/

Genes (41):
ARHGAP31, ARID1A, B3GLCT, C16orf95, CCDC22, CRELD1, DTNA, ENSA, FLI1, FOXF1, GATA4, GATA5, GATA6, GJA1, HAAO, HULC, KYNU, MCTP2, MGAT4A, MKKS, MYH7B, MYRF, NKX2-5, NOTCH1, NR2F2,
PAH, PCDHA13, PCDHA9, PKD1L1, PKD1L2, SAP130, SMAD6, SYNPR, TBX1, TBX20, TBX5, TMEM258, TRAF7, WASHC5, WT1, ZNF148
